Organism: Homo sapiens
Source: Harmonizome dataset GeneSigDB Published Gene Signatures
Set type: PubMedID
Association: gene-PubMedID associations by PubMedID of publication reporting gene signature
Measurement: association by data aggregation

Genes (103):
- EPYC (epiphycan)
- COL9A2 (collagen type IX alpha 2 chain)
- LRP2 (LDL receptor related protein 2)
- LHX5 (LIM homeobox 5)
- OC90 (otoconin 90)
- COL1A2 (collagen type I alpha 2 chain)
- CA3 (carbonic anhydrase 3)
- PRRX1 (paired related homeobox 1)
- SPOCK1 (SPARC (osteonectin), cwcv and kazal like domains proteoglycan 1)
- FBXO2 (F-box protein 2)
- CYP7A1 (cytochrome P450 family 7 subfamily A member 1)
- MKRN1 (makorin ring finger protein 1)
- PKP2 (plakophilin 2)
- EFEMP1 (EGF-like fibulin extracellular matrix protein 1)
- TNNC2 (troponin C2, fast skeletal type)
- ACAN (aggrecan)
- SMOC2 (SPARC related modular calcium binding 2)
- GRIA1 (glutamate ionotropic receptor AMPA type subunit 1)
- SOX21 (SRY-box transcription factor 21)
- CA4 (carbonic anhydrase 4)
- PDLIM1 (PDZ and LIM domain 1)
- FBLN2 (fibulin 2)
- APLNR (apelin receptor)
- SLC2A3 (solute carrier family 2 member 3)
- MASP1 (MBL associated serine protease 1)
- NEUROG2 (neurogenin 2)
- CALB1 (calbindin 1)
- ITGA8 (integrin subunit alpha 8)
- EGR2 (early growth response 2)
- HOXD3 (homeobox D3)
- MGP (matrix Gla protein)
- SNAI2 (snail family transcriptional repressor 2)
- BTG2 (BTG anti-proliferation factor 2)
- RAB25 (RAB25, member RAS oncogene family)
- RSPO1 (R-spondin 1)
- CCN4 (cellular communication network factor 4)
- DNM3OS (DNM3 opposite strand/antisense RNA)
- CELSR1 (cadherin EGF LAG seven-pass G-type receptor 1)
- ITM2A (integral membrane protein 2A)
- PMP22 (peripheral myelin protein 22)
- MATN1 (matrilin 1)
- YWHAZ (tyrosine 3-monooxygenase/tryptophan 5-monooxygenase activation protein zeta)
- SSPN (sarcospan)
- CYB561 (cytochrome b561)
- ARX (aristaless related homeobox)
- WWP2 (WW domain containing E3 ubiquitin protein ligase 2)
- HTRA1 (HtrA serine peptidase 1)
- CAMK2B (calcium/calmodulin dependent protein kinase II beta)
- CFLAR (CASP8 and FADD like apoptosis regulator)
- PLXNA3 (plexin A3)
- HOXB1 (homeobox B1)
- LAMP5 (lysosome associated membrane protein 5)
- LUZP1 (leucine zipper protein 1)
- DPP4 (dipeptidyl peptidase 4)
- C1QTNF3 (C1q and TNF related 3)
- KRT8 (keratin 8)
- WIPI2 (WD repeat domain, phosphoinositide interacting 2)
- PITX2 (paired like homeodomain 2)
- PRKG2 (protein kinase cGMP-dependent 2)
- FRMD5 (FERM domain containing 5)
- CLMP (CXADR like cell adhesion molecule)
- METRNL (meteorin like, glial cell differentiation regulator)
- HEMGN (hemogen)
- OTOG (otogelin)
- IGF1 (insulin like growth factor 1)
- GLDC (glycine decarboxylase)
- WDR5 (WD repeat domain 5)
- RFTN2 (raftlin family member 2)
- PLAGL1 (PLAG1 like zinc finger 1)
- AGTR2 (angiotensin II receptor type 2)
- NCOA4 (nuclear receptor coactivator 4)
- AARSD1 (alanyl-tRNA synthetase domain containing 1)
- TUBB3 (tubulin beta 3 class III)
- CDC25C (cell division cycle 25C)
- ZFHX4 (zinc finger homeobox 4)
- DHX9 (DExH-box helicase 9)
- ELAVL3 (ELAV like RNA binding protein 3)
- HAPLN1 (hyaluronan and proteoglycan link protein 1)
- TCF21 (transcription factor 21)
- CANX (calnexin)
- TP53INP1 (tumor protein p53 inducible nuclear protein 1)
- CTSK (cathepsin K)
- ZBTB20 (zinc finger and BTB domain containing 20)
- SOX2 (SRY-box transcription factor 2)
- MYNN (myoneurin)
- MRC1 (mannose receptor C-type 1)
- LACTB (lactamase beta)
- BGN (biglycan)
- TRAF5 (TNF receptor associated factor 5)
- PMEL (premelanosome protein)
- COL1A1 (collagen type I alpha 1 chain)
- AVPR1A (arginine vasopressin receptor 1A)
- ASPN (asporin)
- DCT (dopachrome tautomerase)
- TLE2 (TLE family member 2, transcriptional corepressor)
- S100A10 (S100 calcium binding protein A10)
- CSPG4 (chondroitin sulfate proteoglycan 4)
- ETS1 (ETS proto-oncogene 1, transcription factor)
- DUSP16 (dual specificity phosphatase 16)
- ARL6IP5 (ARF like GTPase 6 interacting protein 5)
- ELAVL4 (ELAV like RNA binding protein 4)
- ISLR (immunoglobulin superfamily containing leucine rich repeat)
- TFAP2C (transcription factor AP-2 gamma)

Gene list: 17660535-TableS7
Study: PMID:17660535
Link: http://genesigdb.org/genesigdb/signaturedetail.jsp?signatureId=17660535-TableS7
